Transcription factor: ZBTB11 (zinc finger and BTB domain containing 11)
Species: Homo sapiens
Database: DoRothEA
Confidence scale: A (highest, curated) to E (lowest, predicted from motifs or co-expression)

Confidence C, positive mode of regulation (22):
ADAM17 PPP4R2 RO60 GNA13 GTF3C3 YY1 UBE2D3 KDM5A VCPIP1 GABPA ERBIN ELK4 FBXO28 AZIN1 CGGBP1 ZBTB35 PPP1R15B USPL1 SEC22B AP1AR UCHL5 CEPT1
